Organism: Canis lupus familiaris
Source: Gene Ontology annotations
Aspect: biological process
Evidence codes: IEA electronic annotation

Genes annotated directly: involved in, IEA (5):
- SLC2A9 (solute carrier family 2 member 9)
- CARMIL1 (capping protein regulator and myosin 1 linker 1)
- SLC22A11 (solute carrier family 22 member 11)
- SLC16A9 (solute carrier family 16 member 9)
- SLC17A1 (solute carrier family 17 member 1)

Further genes annotated to more specific terms (3):
- URAD (ureidoimidazoline (2-oxo-4-hydroxy-4-carboxy-5-) decarboxylase)
- PRPS1 (phosphoribosyl pyrophosphate synthetase 1)
- UOX

GO term: urate metabolic process
The chemical reactions and pathways involving urate, the anion of uric acid, 2,6,8-trioxypurine, the end product of purine metabolism in certain mammals and the main excretory product in uricotelic animals.
Identifier: GO:0046415
Synonyms: urate metabolism
Parent terms: is a small molecule metabolic process; is a purine-containing compound metabolic process
Child terms with annotated genes: urate catabolic process (2); urate biosynthetic process (1)
